Organism: Homo sapiens
Source: Rat Genome Database disease ontology annotations
Evidence codes: EXP inferred from experiment; IAGP association of genotype and phenotype

Genes annotated directly (1):
- SLC26A2 (solute carrier family 26 member 2): EXP from CTD; IAGP from ClinVar; IAGP from OMIM; 17 more

Disease: achondrogenesis type IB
An achondrogenesis that has material basis in mutation in the SLC26A2 gene which results in umbilical or inguinal hernia and a prominent rounded abdomen.
Identifier: DOID:0080055
Synonyms: ACG1B; achondrogenesis, Fraccaro type; achondrogenesis type 1B; Fraccaro achondrogenesis
Parent terms: is a autosomal recessive disease; is a achondrogenesis; is a achondroplasia
